negative regulation of cortisol secretion
Mus musculus, Gene Ontology annotations

Any process that stops, prevents, or reduces the frequency, rate or extent of the regulated release of cortisol from a cell.

Identifier: GO:0051463
Synonyms: down regulation of cortisol secretion; down-regulation of cortisol secretion; downregulation of cortisol secretion
Parent terms: is a regulation of cortisol secretion; is a negative regulation of glucocorticoid secretion
Regulates: negatively regulates cortisol secretion
Aspect: biological process
Evidence codes: IMP mutant phenotype

Genes annotated directly (1):
- Ptpn11 (protein tyrosine phosphatase, non-receptor type 11): acts upstream of or within, IMP PMID:15520383
